Heart-L2-Endocardial
Homo sapiens, Enrichr library Azimuth 2023

Set type: marker genes of a cell type
Resource: https://azimuth.hubmapconsortium.org/

Genes (9):
- TMEM108 (transmembrane protein 108)
- NRG1 (neuregulin 1)
- CDH11 (cadherin 11)
- NRG3 (neuregulin 3)
- POSTN (periostin)
- LEPR (leptin receptor)
- EGFL7 (EGF like domain multiple 7)
- TMEM132C (transmembrane protein 132C)
- PCDH7 (protocadherin 7)
